GO term: 3'-5' exonuclease activity
Species: Pseudomonas aeruginosa PAO1
Database: Gene Ontology annotations
Description: Catalysis of the hydrolysis of ester linkages within nucleic acids by removing nucleotide residues from the 3' end.
Identifier: GO:0008408
Synonyms: 3'-5'-exonuclease activity
Parent terms: is a exonuclease activity
Child terms with annotated genes: 3'-5'-RNA exonuclease activity (7); 3'-5'-DNA exonuclease activity (6)
Aspect: molecular function
Evidence codes: IBA biological aspect of ancestor; IEA electronic annotation

Genes annotated directly (3):
- rnt (ribonuclease T): enables, IBA
- PA3232 (DNA polymerase III subunit epsilon): enables, IBA
- dnaQ (DNA polymerase III subunit epsilon): enables, IBA

Genes annotated directly: enables, IEA (7):
dnaE, dnaN, holB, PA0669, polA, rnd, sbcD

Further genes annotated to more specific terms (11):
- rph (ribonuclease PH)
- rnr (exoribonuclease R)
- sbcB (exonuclease I)
- crc (catabolite repression control protein)
- xthA (exonuclease III)
- orn (oligoribonuclease)
- PA4172 (nuclease)
- pnp (polynucleotide phosphorylase)
- PA1575 (hypothetical protein)
- PA0404 (Holliday junction resolvase)
- polB (DNA polymerase II)
